# postsynaptic modulation of chemical synaptic transmission

Organism: Mus musculus
Source: Gene Ontology annotations
Aspect: biological process
Evidence codes: EXP inferred from experiment; IDA direct assay; IEA electronic annotation; IEP expression pattern; IMP mutant phenotype; ISO sequence orthology

Any process, acting in the postsynapse that results in modulation of chemical synaptic transmission.

Genes annotated directly (28):
- Nefl (neurofilament, light polypeptide): involved in, IDA (occurs in Schaffer collateral - CA1 synapse) PMID:25869803; IMP (occurs in Schaffer collateral - CA1 synapse) PMID:25869803
- Prkaca (protein kinase, cAMP dependent, catalytic, alpha): involved in, EXP (occurs in glutamatergic synapse; occurs in retina) PMID:15590926; IDA (occurs in glutamatergic synapse; occurs in retina) PMID:15590926
- Trio (triple functional domain (PTPRF interacting)): involved in, IEA; ISO
- Nrgn (neurogranin): involved in, ISO; IEA
- Atg5 (autophagy related 5): involved in, IDA (occurs in Schaffer collateral - CA1 synapse) PMID:35115539; IMP (occurs in Schaffer collateral - CA1 synapse) PMID:35115539
- Plcb1 (phospholipase C, beta 1): involved in, EXP (occurs in glutamatergic synapse; occurs in cerebral cortex) PMID:16339037; IDA (occurs in glutamatergic synapse; occurs in cerebral cortex) PMID:16339037; IMP (occurs in glutamatergic synapse; occurs in cerebral cortex) PMID:16339037
- Wnt5a (WNT family member 5A): involved in, IDA (occurs in Schaffer collateral - CA1 synapse) PMID:28069946; IDA (occurs in glutamatergic synapse; occurs in hippocampal formation) PMID:28069946; IMP (occurs in Schaffer collateral - CA1 synapse) PMID:28069946; IMP (occurs in glutamatergic synapse; occurs in hippocampal formation) PMID:28069946
- Nefh (neurofilament, heavy polypeptide): involved in, IDA (occurs in Schaffer collateral - CA1 synapse) PMID:25869803; IMP (occurs in Schaffer collateral - CA1 synapse) PMID:25869803
- Clmp (CXADR-like membrane protein): involved in, IDA PMID:33408624; IMP PMID:33408624
- Snx14 (sorting nexin 14): involved in, IDA (occurs in cerebral cortex) PMID:24859318; IMP (occurs in cerebral cortex) PMID:24859318
- Slc1a1 (solute carrier family 1 (neuronal/epithelial high affinity glutamate transporter, system Xag), member 1): involved in, IDA (occurs in Schaffer collateral - CA1 synapse) PMID:19923291; IMP (occurs in Schaffer collateral - CA1 synapse) PMID:19923291
- Igf1 (insulin-like growth factor 1): involved in, IDA (occurs in glutamatergic synapse; occurs in olfactory bulb) PMID:28683263; IMP (occurs in glutamatergic synapse; occurs in olfactory bulb) PMID:28683263
- Iqsec1 (IQ motif and Sec7 domain 1): involved in, IDA (occurs in Schaffer collateral - CA1 synapse) PMID:20547133; IEP (occurs in Schaffer collateral - CA1 synapse) PMID:20547133; IMP (occurs in Schaffer collateral - CA1 synapse) PMID:20547133
- Ghsr (growth hormone secretagogue receptor): involved in, ISO; IEA
- Ppp3r1 (protein phosphatase 3, regulatory subunit B, alpha isoform (calcineurin B, type I)): involved in, IDA (occurs in Schaffer collateral - CA1 synapse) PMID:11733061; IMP (occurs in Schaffer collateral - CA1 synapse) PMID:11733061; IDA (occurs in parallel fiber to Purkinje cell synapse) PMID:20797538; IMP (occurs in parallel fiber to Purkinje cell synapse) PMID:20797538
- Chrm1 (cholinergic receptor, muscarinic 1, CNS): involved in, EXP (occurs in Schaffer collateral - CA1 synapse) PMID:26472558; IDA (occurs in Schaffer collateral - CA1 synapse) PMID:26472558; IMP (occurs in Schaffer collateral - CA1 synapse) PMID:26472558
- Synpo (synaptopodin): involved in, IDA (occurs in Schaffer collateral - CA1 synapse) PMID:12928494; IDA (occurs in glutamatergic synapse; occurs in hippocampal formation) PMID:12928494; IMP (occurs in Schaffer collateral - CA1 synapse) PMID:12928494; IMP (occurs in glutamatergic synapse; occurs in hippocampal formation) PMID:12928494; 2 more
- Rasgrf2 (RAS protein-specific guanine nucleotide-releasing factor 2): involved in, IDA (occurs in glutamatergic synapse; occurs in hippocampal formation) PMID:23940355; IEP (occurs in glutamatergic synapse; occurs in hippocampal formation) PMID:23940355; IMP (occurs in glutamatergic synapse; occurs in hippocampal formation) PMID:23940355
- Igf1r (insulin-like growth factor I receptor): involved in, EXP (occurs in glutamatergic synapse; occurs in olfactory bulb) PMID:28683263; IDA (occurs in glutamatergic synapse; occurs in olfactory bulb) PMID:28683263
- Braf (B-Raf proto-oncogene, serine/threonine kinase): involved in, IDA (occurs in glutamatergic synapse; occurs in hippocampal formation) PMID:16342120; IMP (occurs in glutamatergic synapse; occurs in hippocampal formation) PMID:16342120
- Grm3 (glutamate receptor, metabotropic 3): involved in, EXP (occurs in glutamatergic synapse; occurs in dorsal plus ventral thalamus) PMID:31735403; IDA (occurs in glutamatergic synapse; occurs in dorsal plus ventral thalamus) PMID:31735403
- Dcc (DCC netrin 1 receptor): involved in, IDA (occurs in Schaffer collateral - CA1 synapse) PMID:23291093; IMP (occurs in Schaffer collateral - CA1 synapse) PMID:23291093
- Gnao1 (guanine nucleotide binding protein, alpha O): involved in, IDA (occurs in striatum) PMID:33535037; IMP (occurs in striatum) PMID:33535037
- Sorcs3 (sortilin-related VPS10 domain containing receptor 3): involved in, IDA (occurs in glutamatergic synapse; occurs in hippocampal formation) PMID:24069373; IEP (occurs in glutamatergic synapse; occurs in hippocampal formation) PMID:24069373; IMP (occurs in glutamatergic synapse; occurs in hippocampal formation) PMID:24069373
- Ppp3ca (protein phosphatase 3, catalytic subunit, alpha isoform): involved in, IDA (occurs in Schaffer collateral - CA1 synapse) PMID:11257222; IDA (occurs in glutamatergic synapse; occurs in hippocampal formation) PMID:11257222; IMP (occurs in Schaffer collateral - CA1 synapse) PMID:11257222; IMP (occurs in glutamatergic synapse; occurs in hippocampal formation) PMID:11257222
- Camk4 (calcium/calmodulin-dependent protein kinase IV): involved in, IDA (occurs in glutamatergic synapse; occurs in hippocampal formation) PMID:10964952; IDA (occurs in GABA-ergic synapse; occurs in cerebellum) PMID:10964952; IEP (occurs in glutamatergic synapse; occurs in hippocampal formation) PMID:10964952; IEP (occurs in GABA-ergic synapse; occurs in cerebellum) PMID:10964952; 2 more
- Drd2 (dopamine receptor D2): involved in, ISO; IEA
- Ina (internexin neuronal intermediate filament protein, alpha): involved in, IDA (occurs in Schaffer collateral - CA1 synapse) PMID:25869803; IMP (occurs in Schaffer collateral - CA1 synapse) PMID:25869803

Genes annotated directly: involved in, ISO (6):
- Drd1 (dopamine receptor D1)
- Ghrl (ghrelin)
- Ngdn (neuroguidin, EIF4E binding protein)
- Ptk2b (PTK2 protein tyrosine kinase 2 beta)
- Rasgrf1 (RAS protein-specific guanine nucleotide-releasing factor 1)
- Tent2 (terminal nucleotidyltransferase 2)

Further genes annotated to more specific terms (12):
- Rnf19a (ring finger protein 19A)
- Eif4a3l2 (eukaryotic translation initiation factor 4A3 like 2)
- Fmr1 (fragile X messenger ribonucleoprotein 1)
- Eif4e (eukaryotic translation initiation factor 4E)
- Usp8 (ubiquitin specific peptidase 8)
- Cdh1 (cadherin 1)
- Nedd4 (neural precursor cell expressed, developmentally down-regulated 4)
- Eif4a3l1 (eukaryotic translation initiation factor 4A3 like 1)
- Cyfip1 (cytoplasmic FMR1 interacting protein 1)
- Fbxo2 (F-box protein 2)
- Eif4a3 (eukaryotic translation initiation factor 4A3)
- Mdm2 (MDM2 proto-oncogene)

Identifier: GO:0099170
Parent terms: is a modulation of chemical synaptic transmission
Child terms with annotated genes: regulation of protein catabolic process at postsynapse, modulating synaptic transmission (6); regulation of translation at postsynapse, modulating synaptic transmission (6)
